Organism: Canis lupus familiaris
Source: Gene Ontology annotations
Aspect: molecular function
Evidence codes: IBA biological aspect of ancestor; IEA electronic annotation

Genes annotated directly (2):
- FAAH (fatty acid amide hydrolase): enables, IBA; IEA
- LOC475367 (fatty acid amide hydrolase): enables, IBA; IEA

Further genes annotated to more specific terms (2):
- ASPG (asparaginase)
- ASRGL1 (asparaginase and isoaspartyl peptidase 1)

GO term: amidase activity
Catalysis of the reaction: a monocarboxylic acid amide + H2O = a monocarboxylate + NH4+.
Identifier: GO:0004040
Synonyms: acetamidase activity
Parent terms: is a hydrolase activity, acting on carbon-nitrogen (but not peptide) bonds, in linear amides
Child terms with annotated genes: asparaginase activity (2)
